Organism: Homo sapiens
Source: Enrichr library Rare Diseases AutoRIF ARCHS4 Predictions
Set type: genes associated with a disease
Resource: https://amp.pharm.mssm.edu/geneshot/

Genes (200):
ABCC1, ABL1, ABLIM3, ACTN1, ACTN4, ACTR2, ADGRA2, AHNAK, AKT1, ANAPC2, ANKRD52, ANO6, ANXA11, ANXA6, ARHGEF17, ARHGEF2, ATP2A2, ATP2B4, ATXN7L3, BCL9L, BLTP2, CAPN2, CAPNS1, CAV1, CAVIN1,
CD151, CD248, CD81, CDC42BPB, CDC50A, CENPB, CHPF2, CIC, CLIC4, CNOT12, COL4A2, COL6A1, COL6A2, CRIM1, CRTAP, CTDSP2, CTIF, CYTH3, DDR2, DLST, DNASE1L1, DNM2, ECE1, EFEMP2, EHBP1L1,
EHD2, EIF4G1, EMP1, ENG, EPAS1, ESYT2, FAM120A, FAM168B, FBN1, FLII, FLNA, FN1, FOSL2, FRMD6, FSTL1, FURIN, FYCO1, GALNT2, GANAB, GBF1, GNAI2, GNB1, GPR107, H6PD, HDAC7,
HDLBP, HEG1, HNRNPUL1, HSPG2, INF2, INPPL1, ISY1-RAB43, ITGB1, ITGB5, JCAD, KDM5C, KIF13A, KIF1C, KIRREL1, LAMB2, LAMC1, LAMP1, LASP1, LATS2, LMNA, LOXL2, LRP1, LRP10, LTBP2, MAP4,
MAP7D1, MAPKAP1, MAPKAPK2, MEF2D, MFN2, MGAT1, MICAL2, MINK1, MMP14, MPRIP, MRC2, MSN, MYH9, MYL9, MYO1C, MYO9B, MYOF, NCOR2, NDST1, NEK7, NFE2L1, NHERF2, NIBAN2, NID1, NOP9,
NOTCH2, NUCB1, OGDH, PALM2AKAP2, PARVA, PHRF1, PICALM, PIEZO1, PLEKHM2, PLXNB2, PLXND1, PNPLA6, PPARD, PPP1R12C, PPP6R1, PRKACA, PXDC1, PXDN, PXN, RAB11FIP5, RAB35, RAD23B, RAPGEF1, RPS6KA4, RRAS,
SASH1, SBF1, SCAF1, SDF4, SEC16A, SEC61A1, SELENON, SEPTIN9, SETD7, SH3BP5L, SH3PXD2A, SH3RF3, SHC1, SKI, SLC12A4, SLK, SMG5, SMTN, SNX33, SNX9, SPTBN1, STRN, SUPT6H, SZRD1, TAOK2,
TBC1D2B, TBC1D9B, TFE3, TGFBR2, TIMP2, TLN1, TMEM127, TPM4, TRAM2, TRAPPC10, TRIM8, TRIO, TRIP10, TRIP12, UBE3C, UPF1, VCL, WDR1, WDTC1, YBX3, ZC3H7B, ZDHHC5, ZFP91, ZNF865, ZYX

Gene list: Chylothorax congenital
